Organism: Homo sapiens
Source: Enrichr library PFOCR Pathways 2023
Set type: genes read from a pathway figure of a published paper
Resource: https://pfocr.wikipathways.org/

Genes (9):
PLCB3, RICTOR, C2, IRS1, PCK1, PLP2, G6PC1, PDK1, GC

Gene set: PMC6899468 F5
Study: PMC6899468
